Organism: Danio rerio
Source: Alliance of Genome Resources curated wild-type expression
Aspect: zebrafish anatomy

Genes expressed here (5):
- lmx1al (LIM homeobox transcription factor 1, alpha-like): (Larval:Protruding-mouth, RNA in situ) PMID:23942840; (Hatching:Long-pec, RNA in situ) PMID:23942840
- bmper (BMP binding endothelial regulator): (Pharyngula:Prim-5, RNA in situ) PMID:16439480
- elavl3 (ELAV like RNA binding protein 3): (Pharyngula:Prim-5, RNA in situ) PMID:31301200
- fn1a (fibronectin 1a): (Segmentation:20-25 somites, RNA in situ) PMID:23922799
- slc6a3 (solute carrier family 6 member 3): (Hatching:Pec-fin, RNA in situ) PMID:16498236; (Pharyngula:High-pec, RNA in situ) PMID:16498236; 2 more

Further genes annotated to more specific terms (42):
adgrl3.1, cdnf, creb1a, crhbp, ddc, dre-mir-153a, fev, gch1, gfap, gnrh3, grm3, htr1aa, htr1ab, htr1b, htr1d, htr5aa, kiss1ra, lmx1a, lmx1ba, lmx1bb, maoa, mir219.1, nos1, oprd1b, oprk1,
pcdh19, prok2, pth1r, pth2rb, pth3r, rxfp3.3b, septin12, slc18a2, slc2a3a, slc6a4a, tac1, tph1b, tph2, txnb, ucn3l, valopa, valopb

Structure: midline column
Identifier: ZFA:0000241
Parent terms: is a anatomical entity; is a anatomical cluster; part of reticular formation
Child terms with annotated genes: raphe nucleus (43)
